Organism: Homo sapiens
Source: Enrichr library DepMap CRISPR GeneDependency CellLines 2023
Set type: genes whose CRISPR knockout reduces the fitness of a cancer cell line
Resource: https://depmap.org/

Genes (439):
OTUD5, LIAS, NFE2L3, JTB, GCN1, RAB10, MRPL20, ARPC2, TIPARP, CCNC, POT1, MRPS18B, CKS2, TOX4, RANBP1, SPRR1B, H3C11, PAXIP1, LEMD2, GMNN, PC, FANCI, UNC50, WAC, UBIAD1,
DAXX, MRPL54, MRPL48, ANKRD49, LRRC37B, TRMT6, WDR48, RPL23A, TNNT2, WDR70, MRPL40, LENG8, LCE2C, SSBP3, TACC3, OR7G2, FAM25A, COG4, SUPT3H, HAPLN2, CXCL2, DIAPH1, CNOT9, RSRC2, GPI,
H2AC8, JUNB, BRAP, ARID2, MCMBP, MRPL3, INTS10, XRCC4, MED10, BRCA1, VPS16, NUP35, CENPX, POLR2M, PSTK, BIRC2, DPY30, SAR1A, FKBP1A, ZNF593, GTF3C6, WAPL, DHX29, RRAGA, ARID4B,
UBE2T, CENPP, GOT2, TP53BP1, AAAS, COASY, COX11, RPL15, MRPS25, PRPF39, MT2A, GUCA2A, YWHAZ, HEXIM1, SPATA31A7, MZT2A, GPATCH1, SDHAF2, NDUFA13, FANCM, TAF1D, LCE1F, EARS2, HNRNPF, SMARCA4,
SETD1B, ACTR5, UNC45A, GLRX5, PRPS1, C19orf25, CSH2, RRAGC, PNISR, SHLD2, MED24, CD2BP2, NARS2, LIN54, MSL1, TPRKB, SUMO2, RMI2, KRT8, MRPL28, HAPSTR1, CMIP, MRPS26, ALG10B, RNF168,
TMX2, RPP25L, NPM1, SEPHS2, BET1, TCERG1, UQCRB, UTP14A, TRMT10C, SPNS1, YTHDF2, RABGEF1, RAB7A, COG5, VPS53, PTTG1, BARD1, RPL35A, ATP5PO, NDUFA2, DPH6, ARHGAP11A, MYL6, RGP1, GOLGA8R,
LCE1B, LIG1, DLD, CACNB3, C1QBP, MRPS15, ADSS2, PRORP, H2AC7, NDUFB1, TEN1, XRCC2, TLN1, COG6, FBXO11, PTK2, TUFM, DCPS, RBSN, COX4I1, DNAJB6, SLC30A9, CXXC1, TMEM41B, EIF5AL1,
PPP6C, NDE1, SMAD7, SVBP, RARS2, RPL7L1, MRPL47, RPSA, ZNF273, TUBE1, TMEM167A, TXNRD1, ZC3H13, CTC1, MRPS27, CCDC12, PPME1, WDR36, DNLZ, ZFC3H1, COXFA4, FARS2, NAA35, VPS52, DHX35,
ISCA1, REXO2, SPAG5, COA5, LCMT1, KLF5, BAP1, USP1, EIF3K, OR7G3, RB1CC1, CHD8, BRCA2, MRPL16, NUTM2A, PTMS, UBE2V1, COA3, KDM8, MTF1, MRPS7, ATP6V0E1, PTAR1, MRPL22, CARM1,
MRPL18, CTDNEP1, STN1, RBM12, LRRC37A2, MRPS2, MRPL14, UBA6, NFYA, ZRANB2, RIF1, RAB18, RPS2, GLUL, PSMG1, KEAP1, RPRD1B, HNRNPA1L2, ATXN10, RPL13A, TRAPPC13, CYC1, AARS2, PRRC2A, GADD45GIP1,
MIMS1, DPY19L2, COX6B1, NSMCE1, NDUFS2, MRPL23, FAAP100, VPS36, EEFSEC, DMRTB1, ERCC6L, SLC38A2, CEP85, COX5B, PNKP, TSC2, FANCL, INTS4, MED7, ICE2, PALB2, EXOC8, EDF1, STAG2, STX4,
CA5A, FCGR1A, BLM, NDUFV1, SLC2A1, TGFBR1, NASP, SCNM1, MED19, SHLD1, C9orf78, PPCS, TRAPPC2L, ELOF1, SMG1, HNRNPA1, POLR1G, RPUSD4, PPA2, STAMBP, GFM1, RNASEK, CNN2, KCTD10, EEF1A1,
COG7, KRTAP21-1, MYO9B, ORC3, PIK3R4, DOLK, PRCC, THRAP3, CXCL1, AASDHPPT, ADAT3, ASCC3, RFC1, INTS14, POTEH, NKAPD1, CWC25, LARS2, SSBP1, NAA30, MRPS18C, RGPD4, DCTN1, NACA2, RCOR1,
UBR5, ASNS, MRPL17, OR4K1, DNAJC19, MRPS6, AK2, DICER1, USE1, TRUB2, DHX30, RRN3, ENO1, TSC1, RRP36, STXBP3, INTS13, REV3L, DRAP1, ZNF236, HSP90AA1, RPL36A, KIF15, RPS10, RBIS,
TIMM50, HSD17B10, CEPT1, VCPIP1, CAMLG, BTAF1, LENG1, YIPF5, INTS15, DOLPP1, MAP1LC3B, VPS54, DNAJC13, ARMC5, EIF5B, PPIH, RTRAF, POTEM, RAB6A, PRDM10, CBLL1, GOLT1B, ZC3H4, SINHCAF, NIPBL,
DPH1, PDCL3, CHKA, NXT1, NSRP1, MRE11, H2BC3, PNRC2, OR1E2, PDE12, C18ORF21, CAND1, SEPSECS, ROCK2, HSF1, LGALS9, SFTA2, MRPL15, DLST, UBAP2L, MRPS35, SNRPD3, ZNF91, RAD50, FANCD2,
TP63, SAP130, SNRNP48, DDA1, PPP2R2A, EIF2AK4, FOXO3B, HUS1, NFU1, TRAF2, MRPS30, TTC14, UQCRQ, RPL6, FAAP24, OR4N2, DROSHA, EAF1, GTF2I, SPPL3, ARHGEF7, MRPL11, VPS45, PPP6R3, TIAL1,
VEZT, GOLGA8N, QRSL1, POM121, DPH2, PRKRIP1, C1D, RPL21, GET1, TBL1XR1, TEFM, CXADR, ASH2L, ZC3H3

Gene set: Ca9-22
